GO term: negative regulation of developmental pigmentation
Species: Macaca mulatta
Database: Gene Ontology annotations
Description: Any process that decreases the frequency, rate or extent of the developmental process that results in the deposition of coloring matter in an organism.
Identifier: GO:0048086
Synonyms: down regulation of developmental pigmentation; down-regulation of developmental pigmentation; downregulation of developmental pigmentation
Parent terms: is a regulation of developmental pigmentation; is a negative regulation of biological process
Regulates: negatively regulates developmental pigmentation
Aspect: biological process
Evidence codes: IEA electronic annotation

Genes annotated directly (1):
- TPCN2 (two pore segment channel 2): involved in, IEA
